GO term: water transport
Species: Candida albicans SC5314
Database: Gene Ontology annotations
Description: The directed movement of water (H2O) into, out of or within a cell, or between cells, by means of some agent such as a transporter or pore.
Identifier: GO:0006833
Parent terms: is a fluid transport
Aspect: biological process
Evidence codes: IBA biological aspect of ancestor

Genes annotated directly (1):
- AQY1 (Aqy1p): involved in, IBA
